GO term: retinol metabolic process
Species: Xenopus laevis
Database: Gene Ontology annotations
Description: The chemical reactions and pathways involving retinol, one of the three compounds that makes up vitamin A.
Identifier: GO:0042572
Synonyms: retinol metabolism; vitamin A1 alcohol metabolic process; vitamin A1 alcohol metabolism; vitamin A1 metabolic process; vitamin A1 metabolism
Parent terms: is a retinoid metabolic process; is a primary alcohol metabolic process; is a hormone metabolic process; is a olefinic compound metabolic process
Aspect: biological process
Evidence codes: IEA electronic annotation

Genes annotated directly (3):
- lrat.L (lecithin retinol acyltransferase L homeolog): acts upstream of or within, IEA
- rdh10.L (retinol dehydrogenase 10 L homeolog): acts upstream of or within, IEA
- rdh10.S (retinol dehydrogenase 10 S homeolog): acts upstream of or within, IEA
